branching involved in salivary gland morphogenesis
Mus musculus, miEAA, miRPathDB GO Biological process mature

microRNAs (2):
- mmu-miR-186-5p
- mmu-miR-142a-5p
